Gene list: pIC treated macrophages
Species: Homo sapiens
Database: Enrichr library Enrichr Users Contributed Lists 2020
Set type: gene lists contributed by users
Resource: https://maayanlab.cloud/Enrichr

Genes (117):
- CYTIP (cytohesin 1 interacting protein)
- MGAT5 (alpha-1,6-mannosylglycoprotein 6-beta-N-acetylglucosaminyltransferase)
- TOMM20 (translocase of outer mitochondrial membrane 20)
- USP25 (ubiquitin specific peptidase 25)
- SPTSSA (serine palmitoyltransferase small subunit A)
- AKAP7 (A-kinase anchoring protein 7)
- SERPINB8 (serpin family B member 8)
- ADRB1 (adrenoceptor beta 1)
- IL7 (interleukin 7)
- XRCC4 (X-ray repair cross complementing 4)
- GAS7 (growth arrest specific 7)
- AGMO (alkylglycerol monooxygenase)
- SAP30BP (SAP30 binding protein)
- SPEF2 (sperm flagellar and cilia associated 2)
- SERPINB2 (serpin family B member 2)
- GDA (guanine deaminase)
- BST1 (bone marrow stromal cell antigen 1)
- PDE3B (phosphodiesterase 3B)
- IER3 (immediate early response 3)
- DAAM1 (dishevelled associated activator of morphogenesis 1)
- TIGD2 (tigger transposable element derived 2)
- ADAMDEC1 (ADAM like decysin 1)
- SCP2 (sterol carrier protein 2)
- F13A1 (coagulation factor XIII A chain)
- MMP8 (matrix metallopeptidase 8)
- PLPP4 (phospholipid phosphatase 4)
- ANKRD33B (ankyrin repeat domain 33B)
- ZBTB44 (zinc finger and BTB domain containing 44)
- ATP2B1 (ATPase plasma membrane Ca2+ transporting 1)
- NXF3 (nuclear RNA export factor 3)
- GLRX (glutaredoxin)
- GLI3 (GLI family zinc finger 3)
- TMEM212 (transmembrane protein 212)
- TMEM243 (transmembrane protein 243)
- GRIN2A (glutamate ionotropic receptor NMDA type subunit 2A)
- SLC30A9 (solute carrier family 30 member 9)
- GSDME (gasdermin E)
- VGLL3 (vestigial like family member 3)
- ART3 (ADP-ribosyltransferase 3 (inactive))
- DENND1A (DENN domain containing 1A)
- LDLRAD4 (low density lipoprotein receptor class A domain containing 4)
- KCNAB1 (potassium voltage-gated channel subfamily A regulatory beta subunit 1)
- CALCRL (calcitonin receptor like receptor)
- ZSCAN26 (zinc finger and SCAN domain containing 26)
- MARVELD2 (MARVEL domain containing 2)
- LAMP3 (lysosome associated membrane protein 3)
- ZC3H12C (zinc finger CCCH-type containing 12C)
- PODN (podocan)
- DHRS9 (dehydrogenase/reductase 9)
- SOCS6 (suppressor of cytokine signaling 6)
- LPP (LIM domain containing preferred translocation partner in lipoma)
- FBXL17 (F-box and leucine rich repeat protein 17)
- PID1 (phosphotyrosine interaction domain containing 1)
- TRPS1 (transcriptional repressor GATA binding 1)
- TBC1D5 (TBC1 domain family member 5)
- PAPSS1 (3'-phosphoadenosine 5'-phosphosulfate synthase 1)
- C1RL (complement C1r subcomponent like)
- LRRC58 (leucine rich repeat containing 58)
- RTKN2 (rhotekin 2)
- CTSC (cathepsin C)
- RUNX2 (RUNX family transcription factor 2)
- OTUD7B (OTU deubiquitinase 7B)
- RNF217 (ring finger protein 217)
- INHBA (inhibin subunit beta A)
- KCNH7 (potassium voltage-gated channel subfamily H member 7)
- NBEA (neurobeachin)
- NCKAP1 (NCK associated protein 1)
- ADAM28 (ADAM metallopeptidase domain 28)
- CALML3 (calmodulin like 3)
- PRKCQ (protein kinase C theta)
- TYW5 (tRNA-yW synthesizing protein 5)
- SLC6A15 (solute carrier family 6 member 15)
- MTHFS (methenyltetrahydrofolate synthetase)
- TTC27 (tetratricopeptide repeat domain 27)
- MEF2C (myocyte enhancer factor 2C)
- MED12L (mediator complex subunit 12L)
- TNS3 (tensin 3)
- GNAT3 (G protein subunit alpha transducin 3)
- EDN1 (endothelin 1)
- MINDY3 (MINDY lysine 48 deubiquitinase 3)
- PHIP (PHIP subunit of CUL4-Ring ligase complex)
- ERICH3 (glutamate rich 3)
- PPP1R1C (protein phosphatase 1 regulatory inhibitor subunit 1C)
- DIP2C (DIP2 acetate--CoA ligase C (putative))
- GADD45A (growth arrest and DNA damage inducible alpha)
- ROBO2 (roundabout guidance receptor 2)
- RAPGEF4 (Rap guanine nucleotide exchange factor 4)
- PDE6H (phosphodiesterase 6H)
- HAUS6 (HAUS augmin like complex subunit 6)
- QTMAN (queuosine-tRNA mannosyltransferase)
- SLC15A5 (solute carrier family 15 member 5)
- AFF1 (ALF transcription elongation factor 1)
- ZEB1 (zinc finger E-box binding homeobox 1)
- HIBADH (3-hydroxyisobutyrate dehydrogenase)
- SPTB (spectrin beta, erythrocytic)
- SH3BGRL2 (SH3 domain binding glutamate rich protein like 2)
- SLC39A14 (solute carrier family 39 member 14)
- TBC1D30 (TBC1 domain family member 30)
- PPP3CA (protein phosphatase 3 catalytic subunit alpha)
- CLEC12A (C-type lectin domain family 12 member A)
- RASA1 (RAS p21 protein activator 1)
- VAMP4 (vesicle associated membrane protein 4)
- MTERF1 (mitochondrial transcription termination factor 1)
- DOP1B (DOP1 leucine zipper like protein B)
- LRRC8D (leucine rich repeat containing 8 VRAC subunit D)
- RASGRP1 (RAS guanyl releasing protein 1)
- IL6 (interleukin 6)
- RCOR1 (REST corepressor 1)
- CLCN5 (Cl-/H+ antiporter 5)
- ADGRL3 (adhesion G protein-coupled receptor L3)
- PGM2L1 (phosphoglucomutase 2 like 1)
- ARHGAP24 (Rho GTPase activating protein 24)
- GPR141 (G protein-coupled receptor 141)
- FNBP1L (formin binding protein 1 like)
- MSR1 (macrophage scavenger receptor 1)
- AHI1 (Abelson helper integration site 1)
- RBM45 (RNA binding motif protein 45)
